STAD syndrome
Caenorhabditis elegans, Alliance of Genome Resources disease annotations

A syndrome characterized by a skeletal dysplasia consisting of advanced bone maturation, short and dysplastic bones, and disproportionate body measurements; facial dysmorphisms and dental anomalies; and neurodevelopmental delays ranging in severity from isolated fine motor delays to impaired intellectual development that has material basis in heterozygous mutation in the PTBP1 gene on chromosome 19p13.

Identifier: DOID:0070699
Synonyms: Masson-Paccaud-Vitobello syndrome; skeletal dysplasia, tooth anomalies, and developmental delay syndrome; STADS
Parent terms: is a autosomal dominant disease; is a bone development disease; is a syndrome; is a Neurodevelopmental Disorders; is a Tooth Abnormalities
Evidence codes: IEA electronic annotation

Associated genes (1):
- ptb-1 (RRM domain-containing protein): implicated via orthology, IEA based on PTBP1 (Hsa)
